Compounds and their targets, DGIdb
Organism: Homo sapiens

ASENAPINE MALEATE: HTR2A (inhibitor; ChEMBL); DRD2 (inhibitor; ChEMBL)
SB-773812: HTR2A (inhibitor; ChEMBL); DRD2 (inhibitor; ChEMBL)
THIOTHIXENE HYDROCHLORIDE: HTR2A (inhibitor; ChEMBL); DRD2 (inhibitor; ChEMBL); EHMT2 (DTC)
PRUVANSERIN: HTR2A (inhibitor; ChEMBL, TTD)
IFERANSERIN: HTR2A (inhibitor; ChEMBL, TdgClinicalTrial)
EPLIVANSERIN: HTR2A (inhibitor; ChEMBL, TdgClinicalTrial); HTR2C (TdgClinicalTrial)
LY320954: HTR2A (inhibitor; GuideToPharmacology)
AMESERGIDE: HTR2A (inhibitor; GuideToPharmacology)
LY063518: HTR2A (inhibitor; GuideToPharmacology)
LY215840: HTR2A (inhibitor; GuideToPharmacology)
LY86057: HTR2A (inhibitor; GuideToPharmacology)
[18F]ALTANSERIN: HTR2A (inhibitor; GuideToPharmacology)
[11C]VOLINANSERIN: HTR2A (inhibitor; GuideToPharmacology)
SERGOLEXOLE: HTR2A (inhibitor; GuideToPharmacology)
H05: HTR2A (inhibitor; GuideToPharmacology)
LY314228: HTR2A (inhibitor; GuideToPharmacology)
COMPOUND 3B [PMID:28943244]: HTR2A (inhibitor; GuideToPharmacology)
SB 243213: HTR2A (inhibitor; GuideToPharmacology); HTR2B (inhibitor; GuideToPharmacology); HTR2C (inhibitor; GuideToPharmacology)
EGIS-7625: HTR2A (inhibitor; GuideToPharmacology); HTR2B (inhibitor; GuideToPharmacology); HTR2C (inhibitor; GuideToPharmacology)
GLEMANSERIN: HTR2A (inhibitor; GuideToPharmacology); HTR2C (inhibitor; GuideToPharmacology); HTR2B (inhibitor; GuideToPharmacology)
TEMANOGREL: HTR2A (inverse agonist; ChEMBL, TTD)
NELOTANSERIN: HTR2A (inverse agonist; ChEMBL, TTD, TdgClinicalTrial)
Pyrazole-3-carboxamide derivative 1: HTR2B (TTD)
Quinoline derivative 2: HTR2B (TTD); HTR2C (TTD)
AMAP102: HTR2B (TdgClinicalTrial); HTR2C (TdgClinicalTrial)
DIHYDROERGOCRYPTINE: HTR2B (agonist; GuideToPharmacology)
(-)-NORFENFLURAMINE: HTR2B (agonist; GuideToPharmacology)
NORFENFLURAMINE: HTR2B (agonist; GuideToPharmacology)
(+)-NORFENFLURAMINE: HTR2B (agonist; GuideToPharmacology); EHMT2 (DTC)
(+)-DOI: HTR2B (agonist; GuideToPharmacology); HTR2A (agonist; GuideToPharmacology); HTR2C (agonist; GuideToPharmacology)
[125I]DOI: HTR2B (agonist; GuideToPharmacology); HTR2C (agonist; GuideToPharmacology)
LORCASERIN: HTR2B (agonist; GuideToPharmacology); HTR2C (agonist; GuideToPharmacology, TTD, TdgClinicalTrial); HTR2A (agonist; GuideToPharmacology)
VABICASERIN HYDROCHLORIDE: HTR2B (inhibitor; ChEMBL); HTR2A (inhibitor; ChEMBL); HTR2C (agonist; ChEMBL)
PRX-08066: HTR2B (inhibitor; ChEMBL, TTD, TdgClinicalTrial)
SB 277011-A: HTR2B (inhibitor; GuideToPharmacology); DRD3 (inhibitor; GuideToPharmacology); HTR1D (inhibitor; GuideToPharmacology)
LY53857: HTR2B (inhibitor; GuideToPharmacology); HTR2A (inhibitor; GuideToPharmacology)
[3H]MESULERGINE: HTR2B (inhibitor; GuideToPharmacology); HTR2C (inhibitor; GuideToPharmacology)
SB 221284: HTR2B (inhibitor; GuideToPharmacology); HTR2C (inhibitor; GuideToPharmacology); HTR2A (inhibitor; GuideToPharmacology)
NORFLUOXETINE: HTR2B (inhibitor; GuideToPharmacology); KCNK2 (inhibitor; GuideToPharmacology)
BF-1: HTR2B (inhibitor; GuideToPharmacology, TdgClinicalTrial); HTR2A (inhibitor; GuideToPharmacology)
